Organism: Homo sapiens
Source: miEAA, NPInter precursor

microRNAs (1):
- hsa-mir-320a

microRNA set: CTC-507E2.2
